Disease: Primary Ovarian Insufficiency
Species: Homo sapiens
Database: Comparative Toxicogenomics Database
Identifier: MESH:D016649

Marker or mechanism genes (7):
- NFE2L2 (NFE2 like bZIP transcription factor 2): PMID 26247513
- SYSRN (systirin, meiotic sister chromatid cohesion factor): PMID 39192094
- FMR1 (fragile X messenger ribonucleoprotein 1): PMID 12548733
- XPNPEP2 (X-prolyl aminopeptidase 2): PMID 25568306
- CYP2C19 (cytochrome P450 family 2 subfamily C member 19): PMID 15248218
- WT1 (WT1 transcription factor): PMID 26358501
- NR5A1 (nuclear receptor subfamily 5 group A member 1): PMID 19246354
